Hylobates sp.: curated Gene Ontology annotations
Source: UniProt-GOA
Evidence codes: ISS sequence or structural similarity

SH2 domain binding (molecular function, GO:0042169)
- lck (Tyrosine-protein kinase): enables, ISS

ammonium channel activity (molecular function, GO:0008519)
- RHAG (Ammonium transporter Rh type A): enables, ISS

protein serine/threonine phosphatase activity (molecular function, GO:0004722)
- lck: enables, ISS

protein tyrosine kinase activity (molecular function, GO:0004713)
- lck: enables, ISS

membrane raft (cellular component, GO:0045121)
- lck: located in, ISS

pericentriolar material (cellular component, GO:0000242)
- lck: located in, ISS

T cell differentiation (biological process, GO:0030217)
- lck: involved in, ISS

ammonium transmembrane transport (biological process, GO:0072488)
- RHAG: involved in, ISS

intracellular monoatomic ion homeostasis (biological process, GO:0006873)
- RHAG: involved in, ISS

positive regulation of T cell activation (biological process, GO:0050870)
- lck: involved in, ISS

positive regulation of intrinsic apoptotic signaling pathway (biological process, GO:2001244)
- lck: involved in, ISS

response to xenobiotic stimulus (biological process, GO:0009410)
- lck: involved in, ISS
